Organism: Rattus norvegicus
Source: Rat Genome Database disease ontology annotations
Evidence codes: IEP expression pattern

Genes annotated directly (1):
- Fas (Fas cell surface death receptor): IEP PMID:21330946

Disease: Chest Trauma
An injury of the chest due to physical damage caused by an extrinsic agent.
Identifier: DOID:9000996
Synonyms: Traumatic injury to chest
Parent terms: is a Thoracic Injuries
